Organism: Homo sapiens
Source: Enrichr library PFOCR Pathways 2023
Set type: genes read from a pathway figure of a published paper
Resource: https://pfocr.wikipathways.org/

Genes (18):
- TMEM106B (transmembrane protein 106B)
- SYT11 (synaptotagmin 11)
- GBA1 (glucosylceramidase beta 1)
- TMEM230 (transmembrane protein 230)
- FUS (FUS DNA/RNA binding protein)
- SNCA (synuclein alpha)
- PFN1 (profilin 1)
- VCP (valosin containing protein)
- LRRK2 (leucine rich repeat kinase 2)
- SOD1 (superoxide dismutase 1)
- GRN (granulin precursor)
- CHMP2B (charged multivesicular body protein 2B)
- CHCHD10 (coiled-coil-helix-coiled-coil-helix domain containing 10)
- PINK1 (PTEN induced kinase 1)
- TMEM175 (transmembrane protein 175)
- TBK1 (TANK binding kinase 1)
- CHCHD2 (coiled-coil-helix-coiled-coil-helix domain containing 2)
- ATP13A2 (ATPase cation transporting 13A2)

Set: PMC6931156 F2
Study: PMC6931156
